T-cell surface antigen CD2 (CD2)
Therapeutic Target Database, clinical trial target

Gene: CD2
Synonyms: T-cell surface antigen T11/Leu-5; SRBC; Rosette receptor; LFA-3 receptor; LFA-2; Erythrocyte receptor
Function: CD2 is implicated in the triggering of T-cells, the cytoplasmic domain is implicated in the signaling function. CD2 interacts with lymphocyte function-associated antigen CD58 (LFA-3) and CD48/BCM1 to mediate adhesion between T-cells and other cell types.

Drugs by highest clinical status
Phase 2: Siplizumab
Investigative: Cyclo(1,12)PenIYDTKGKNVLC-OH (inhibitor); Pen(Acm)AQFRKEKETFC(Acm)-OH (inhibitor); Cyclo(1,11)H-ESIYDPGDDIK-OH (inhibitor); Cyclo(1,10)H-EIYDPGDDIK-OH (inhibitor); Cyclo(1,10)EIYDPGDDIK (inhibitor); Alpha-D-Mannose (inhibitor)
